Synthesis of 5-eicosatetraenoic acids
Homo sapiens, miEAA, miRPathDB Reactome mature

microRNAs (1):
- hsa-miR-634
